Compounds and their targets, Probes & Drugs
Organism: Homo sapiens

PD182559: AHCY (biochemical pActivity 5.12)
(S)-DHPA: AHCY (biochemical pActivity 6.55); ADORA2A (cellular pActivity 5.07)
PD121383: AHCY (biochemical pActivity 7.26; cellular pActivity 8.82)
PD043397: AHCY (biochemical pActivity 7.51)
Neplanocin A: AHCY (biochemical pActivity 8.14; cellular pActivity 8.0)
Adenosine Dialdehyde: AHCY (biochemical pActivity 8.48)
D-Eritadenine: AHCY (cellular pActivity 7.52)
PD139783: AHCY (covalent)
PD139785: AHCY (covalent)
PD139787: AHCY (covalent)
PD139789: AHCY (covalent)
PD140429: AHCY (covalent)
PD140423: AHCY (covalent; biochemical pActivity 4.02)
PD139791: AHCY (covalent; biochemical pActivity 4.22)
PD140431: AHCY (covalent; biochemical pActivity 4.3)
PD140599: AHCY (covalent; biochemical pActivity 4.35)
PD139793: AHCY (covalent; biochemical pActivity 4.44)
PD140427: AHCY (covalent; biochemical pActivity 4.72)
PD140597: AHCY (covalent; biochemical pActivity 4.8)
PD140601: AHCY (covalent; biochemical pActivity 4.8)
PD139795: AHCY (covalent; biochemical pActivity 5.12)
PD140425: AHCY (covalent; biochemical pActivity 5.4)
PD138010: AHCY (covalent; biochemical pActivity 5.41)
PD138012: AHCY (covalent; biochemical pActivity 5.44)
PD138014: AHCY (covalent; biochemical pActivity 5.51)
FLUORO-NEPLANOCIN A: AHCY (covalent; biochemical pActivity 6.32)
THIDIAZURON: AHK4 (biochemical pActivity 6.0); AHK3 (biochemical pActivity 6.02); CKX2 (biochemical pActivity 4.54)
CARBENDAZIM: AHR (agonist)
tapinarof: AHR (agonist; biochemical pActivity 6.85; cellular pActivity 7.56; drug target)
TCDD: AHR (agonist; biochemical pActivity 8.02); FLT1 (cellular pActivity 8.86)
indolo[3,2-b]carbazole: AHR (agonist; biochemical pActivity 9.72)
ILANTIMOD: AHR (antagonist; biochemical pActivity 7.66; cellular pActivity 7.58)
AhR agonist 2: AHR (biochemical pActivity 10.52; cellular pActivity 10.52)
PD197880: AHR (biochemical pActivity 5.0)
PenCB: AHR (biochemical pActivity 5.04)
PD247262: AHR (biochemical pActivity 5.28; cellular pActivity 5.72)
PROCHLORAZ: AHR (biochemical pActivity 6.0)
PD197856: AHR (biochemical pActivity 6.55)
PD197740: AHR (biochemical pActivity 6.57)
PD197721: AHR (biochemical pActivity 6.64)
